# positive regulation of cellular process (GO:0048522)

Organism: Caenorhabditis elegans
Source: WormEnrichr library GO Biological Process GeneRIF Predicted zscore
Set type: genes predicted for the term from their co-expression with genes already linked to it

Genes (200):
aat-3, abts-3, ace-2, acy-3, aex-3, apa-2, atgp-1, B0198.3, bam-2, bug-1, C14A11.2, C34F6.10, camt-1, cdh-1, cfi-1, che-3, cla-1, clc-8, cls-3, cpna-5, cst-2, ctbp-1, daf-19, daf-3, daf-4,
daf-5, daf-8, ddr-1, ddr-2, dep-1, dgk-1, dgk-3, dgk-5, dip-2, dmsr-8, dnbp-1, dpy-23, dyn-1, dys-1, egl-10, egl-19, egl-2, egl-44, egl-8, exc-5, exc-7, F10E7.9, F10G8.8, F25F8.1, F28C1.3,
F28E10.1, F32B5.7, F33G12.6, fln-2, fmi-1, fmil-1, frm-3, frm-5.1, frm-7, gap-1, gbb-1, gcy-22, gei-8, gogo-1, gpa-7, gpcp-1, grk-2, H10E21.5, H11E01.3, hda-4, hif-1, hlb-1, ida-1, ilcr-1, inx-10,
jac-1, jip-1, jnk-1, jph-1, K02A6.3, K05F1.6, K09F5.6, kcc-2, klc-2, klp-4, lad-2, ldb-1, lev-10, lfi-1, lgc-39, lin-14, lin-17, lin-2, lin-59, lrch-1, lrk-1, lst-6, M02E1.1, madd-2, magi-1,
mapk-15, marc-5, max-1, mca-3, mgl-2, mig-38, mig-39, miz-1, mlk-1, mnk-1, mpz-1, mrp-1, myrf-2, nca-2, ncam-1, nep-11, nep-21, nlr-1, nrx-1, olrn-1, pamn-1, par-1, pde-4, pitp-1, plc-1,
plx-1, plx-2, pry-1, ptp-1, ptp-3, qui-1, R04E5.8, rbc-1, rbf-1, rga-9, rgs-6, rhgf-1, rig-1, rig-3, rimb-1, rpm-1, rsf-1, sad-1, shn-1, slo-1, slo-2, sma-9, snx-27, spc-1, spv-1,
sup-37, syd-1, syd-2, syg-1, T13H5.1, T23F2.2, T28D6.4, tax-6, ten-1, toca-1, toe-4, tol-1, tpa-1, trk-1, trp-2, tub-2, twk-2, unc-10, unc-103, unc-104, unc-14, unc-16, unc-2, unc-26, unc-31,
unc-32, unc-33, unc-36, unc-44, unc-53, unc-64, unc-70, unc-73, unc-79, unc-80, unc-83, unc-9, vab-1, vps-50, W03G11.4, wdfy-3, Y39G10AR.11, Y43F8C.3, Y54G2A.26, Y64G10A.7, zag-1, zfh-2, zfp-1, ZK287.1, zoo-1
